Organism: Sus scrofa
Source: Gene Ontology annotations
Aspect: cellular component
Evidence codes: IBA biological aspect of ancestor; IEA electronic annotation

Genes annotated directly (1):
- MEN1 (menin 1): part of, IBA; IEA

Genes annotated directly: part of, IEA (6):
- KMT2B (lysine methyltransferase 2B)
- RBBP5 (RB binding protein 5, histone lysine methyltransferase complex subunit)
- DPY30 (dpy-30 histone methyltransferase complex regulatory subunit)
- ASH2L (ASH2 like, histone lysine methyltransferase complex subunit)
- HCFC2 (host cell factor C2)
- HCFC1 (host cell factor C1)

Further genes annotated to more specific terms (17):
BACC1 CHD8 E2F6 INO80C KANSL1 KMT2A LAS1L MCRS1 MGA PELP1 PHF20 PRPF31 SENP3 TAF4 TAF7 TAF9 TEX10

GO term: MLL1/2 complex
A protein complex that can methylate lysine-4 of histone H3, and which contains either of the protein subunits MLL1 or MLL2 in human, or equivalent in other species.
Identifier: GO:0044665
Synonyms: Trx-containing complex
Parent terms: is a histone methyltransferase complex
Child terms with annotated genes: MLL1 complex (23)
